# ZNF346 (zinc finger protein 346)

Organism: Homo sapiens
Source: ChEA3 tissue library, skin
Content: genes co-expressed with the factor in samples of this tissue

Co-expressed genes (300):
AC027612.6, SNRPD2, PAFAH1B3, ATP5MC1, COA4, MRPL27, NAA38, PAM16, NDUFS8, BOLA2B, SPATA33, DTYMK, MRPL36, POLR2F, SF3B5, CEP89, SERF1B, WDR73, POLR2I, SIVA1, STRA13, NDUFA7, REEP2, UQCC1, RANGRF,
ERI3, POLR2H, ADSL, SMYD4, COA3, CWF19L1, ATOX1, LAMTOR2, GUSBP2, DPM2, TMEM106A, BCAS4, BOLA3, NME1, DPF2, ZCCHC17, POLM, MICOS10, SLIRP, HSCB, ZNF576, CATSPER2P1, LAMTOR1, SPC24, MRPS21,
SPRYD4, NDUFA3, NME6, ANAPC15, SNRNP25, LSM10, POLR2J4, RNF216P1, METTL22, POLR3K, DGCR6L, DFFA, RFC2, BLOC1S1, RNF121, DDT, HAX1, SERF1A, SYNJ2BP-COX16, IFT22, RHBDD3, NOP16, NDUFA13, NUTF2, MYL6B,
ARHGDIG, L3MBTL2, ABCB9, SLC27A5, IQCC, SNU13, LRTOMT, C11orf98, PDZD11, LBHD1, MCM8, ABHD11, ZNF619, MEA1, LSM7, ZNF444, C19orf47, ALKBH4, NHP2, CTD-2192J16.15, MRPL53, CHCHD5, NDUFA11, TOMM5, CHAF1B,
OST4, LAGE3, CENPW, SFXN2, MRPS11, WDR62, SNRPC, TROAP, SDHAF2, MTG2, WDR83OS, POLE4, MSH5, CCDC24, BANF1, NOSIP, ISG20L2, ADGRD2, RTL8A, TIMM17B, TMEM120B, SPAG4, PCDHGA1, TK1, CNPY2,
SCLY, MRPL51, ZNHIT1, COX8A, MTLN, RPUSD3, BRMS1, C19orf53, COMMD4, NDUFB10, SEC61B, XYLB, NIM1K, HINFP, MRPL16, EIF3I, CDT1, SNUPN, NABP2, TMEM258, HAUS8, SMIM12, CDH2, MTG1, CDC26,
CENPO, PIN1, ARHGEF39, MRPL17, ERVK3-1, NEDD8, HSD11B1L, COX17, GUSBP5, RUVBL2, DBF4B, RP11-449H3.3, DPH1, TMEM208, NOP10, NDUFA2, PMF1, NDUFS6, TMEM105, UQCC3, MRPL43, OTUB1, MED28, PSMG3, GNG5,
SAT2, HARS1, VWCE, MIOX, METTL2A, CCDC142, TXNRD2, KNOP1, UBOX5, MRTO4, GCAT, ABCF2, C19orf25, FAM216A, AK1, PSMB5, NTPCR, TESMIN, PSMC5, MRPS12, PABIR3, POLN, ERGIC3, TMEM256, TMEM216,
TSEN54, POLR2D, GAREM2, TUBG1, ANAPC7, PELO, MCRIP2, NOL12, ELOC, CPNE1, ALG1, RPL7P38, NDUFS3, C12orf43, SDF2, POLA2, PSMB3, ELP6, POMT2, PRKAB1, GPATCH4, MRPL33, ZNRD2, CCDC57, CPT1C,
COG8, SLC25A19, NT5C3B, TMEM106C, LYRM4, USE1, TIMM10, DYNLT1, CDK4, CASP16P, TTLL10, ADAT1, ANAPC11, BRD8, BEX3, KLC4, MRPS24, SWSAP1, TXN2, MYL6, LSM2, PLEKHJ1, PHAX, ELP5, ZNF271P,
DPCD, EDRF1, BNIP1, PSMA7, XTBD1, PI4KAP2, PIF1, TOE1, SLC22A11, GPN2, MIEN1, SPACA6, ERAL1, TMEM222, DAGLB, MRPL52, CCDC167, EXOSC1, FBXO6, NDUFAF2, POC1A, WDR83, MESP2, HEMK1, TUBB,
DAND5, PFDN5, PSMD13, NDUFAF3, RNF7, NPAP1P2, DNAJC17, WDR97, MRPL21, EXOSC2, CKLF, MGC2752, SDHAF4, SRPK3, ATP5MC2, SSBP1, UXT, DECR2, BCKDK, CTB-159G17.3, ZNF584, SLC38A3, ELMOD3, RP11-483G21.3, FRMPD3
